Organism: Homo sapiens
Source: Harmonizome dataset GAD Gene-Disease Associations
Set type: disease
Association: gene-disease associations curated from genetic association studies
Measurement: genetic association by data aggregation from genome-wide association and other genetic association studies

Genes (14):
- ASXL1 (ASXL transcriptional regulator 1)
- CBL (Cbl proto-oncogene)
- CSF1 (colony stimulating factor 1)
- FLT3 (fms related receptor tyrosine kinase 3)
- IDH1 (isocitrate dehydrogenase (NADP(+)) 1)
- IDH2 (isocitrate dehydrogenase (NADP(+)) 2)
- JAK2 (Janus kinase 2)
- KRAS (KRas proto-oncogene, GTPase)
- NPM1 (nucleophosmin 1)
- NRAS (NRAS proto-oncogene, GTPase)
- PTPN11 (protein tyrosine phosphatase non-receptor type 11)
- RUNX1 (RUNX family transcription factor 1)
- TET2 (tet methylcytosine dioxygenase 2)
- WT1 (WT1 transcription factor)

Gene list: leukemia, myelomonocytic, chronic
